Gene list: EMILIN complex
Species: Homo sapiens
Database: Enrichr library Jensen COMPARTMENTS
Set type: proteins located in a subcellular compartment
Resource: http://compartments.jensenlab.org/

Genes (137):
A2ABN6, ACVRL1, ADAM9, ADGRE2, AMHR2, BGN, CALU, CARMIL2, CCDC80, CDH23, CHI3L1, CHST2, CIDEA, CLPTM1, CLUL1, CNGA3, CNN1, COL4A2, CPEB1, CRTAP, CRYM, CTHRC1, CUL5, CUX1, DLGAP1,
EDIL3, EFEMP2, EFNA1, EGFL6, EGFL7, EGFL8, ELANE, ELN, EMID1, EMILIN1, EMILIN2, EPYC, F5, FBLN2, FBLN5, FBN1, FBN2, FBXO5, FGF19, FLT4, FOXC2, GLYAT, HDGF, HES3, HES5,
HTRA1, IFI27L1, IFT122, IGDCC4, IGFBP7, KCNJ8, KHK, LAMA1, LAYN, LCP2, LILRB2, LINC-ROR, LOX, LOXL1, LPCAT1, LPIN2, LRP6, LTBP1, LYVE1, MARVELD3, MATN3, MEGF6, MFAP2, MFAP5, MFGE8,
MMP14, MMP3, MMRN1, MMRN2, MTSS1, MYL11, MYL12A, MYL12B, MYOC, MYOM1, NALF1, NID2, NIM1K, NRP1, NRP2, PCDH15, PDE6C, PDLIM5, PEBP1, PLA2G7, POSTN, POU4F3, PPIB, PRAME, PROX1,
RAB31, RCN1, RCN2, RIMS3, ROBO3, SALL1, SBSN, SCUBE2, SEMA7A, SLC17A8, SMCHD1, SNX10, SOX17, SOX18, SOX8, SRPX, SRPX2, TAMALIN, TECTB, TGFB1, THRB, TIE1, TLN2, TLX3, TM6SF1,
TMC1, TNXB, TREM2, TRIM2, TRIM58, TWSG1, VEGFB, VEGFD, VIT, WDR72, WNK2, ZBTB14
